microRNA set: Slc2a4
Species: Rattus norvegicus
Database: miEAA, miRTarBase mature

microRNAs (2):
- rno-miR-133a-3p
- rno-miR-133b-3p
